ZNF395 (zinc finger protein 395)
Homo sapiens, ChEA3 tissue library, heart

Content: genes co-expressed with the factor in samples of this tissue

Co-expressed genes (300):
RPL10, CDKN1C, HNRNPF, COL27A1, MAGEH1, ZNF496, RBMS1, PHRF1, IST1, MEX3D, HNRNPA0, RBM15B, CCDC8, KHSRP, PIAS4, TUBGCP2, DCAF7, EIF3E, DENND1A, AHDC1, NKD2, EIF3F, WDR91, FBXO21, GID8,
DDX54, PDPN, AKT2, RPL14, RNF216P1, ASXL1, S1PR2, EIF3L, SHH, BTF3, CFDP1, PARD6G, SH3BP2, KANK4, SUMO2, THG1L, NDN, METTL9, YY1, CCT4, RPS6, PCDHB5, C2orf72, LRRC41, CHSY1,
EIF3H, RPL36, SEPTIN6, NYNRIN, COPG2, RPS20, QPRT, IRF2BPL, MSL1, VHL, ST13, RPL22, USP22, CABIN1, NOA1, TRIM27, STK24, YTHDC1, POLR1D, TBC1D16, PRKAR2A, UBE2D3, CDC42EP5, FBXO17, LRRC47,
GM2A, RPS17, RBM23, SMAP1, RPL41, CSNK2B, ABT1, CPZ, VARS2, CUL7, COIL, PPT2, CNP, AMN, POFUT4, CTDSP2, FBXO7, MED28, PHLDB3, LRRC3, RNF114, AXIN2, REPS1, HNRNPK, RPL29,
RPL7, EEF2, ULK2, RPP25, SEPTIN9, TIMM29, AKAP17A, PRR5, C6orf120, LRATD1, GNL1, CTDP1, HNRNPC, TSPYL3, ZNF500, UBA52, CYB5A, KLHL9, H6PD, RPL15, SURF6, LAMC3, SOWAHA, POLR3E, SFXN1,
PDCD2, PRPF6, SEMA4C, CACUL1, POLR3D, LYRM4, BLOC1S4, PFKL, RPL37, WDR45B, MFHAS1, RGS12, EFTUD2, RPL18, TIGD5, SAP30L, HDAC2, CTBP2, EVA1B, C11orf58, CSTF2T, SDK1, RHOU, HS3ST3B1, CXXC5,
VAPA, SEPTIN8, RAB11A, CEP57, CNOT9, MRPL3, C2orf68, PLAGL1, VPS72, RPS5, CPNE2, FMR1, ASAP3, RPL10A, NIT1, CSTF1, RETREG2, ATP8A2, RYBP, GRSF1, CCAR2, GNAI1, NSA2, CYFIP1, KCTD3,
KHDRBS3, NAT10, PPP1R37, FBXO11, BBX, DDX50, RTRAF, NELFE, DYNC1I2, NXT1, SF3B2, VWA1, HNRNPLL, CDX2, JAGN1, AP4M1, TYSND1, RPL35A, ACTR8, AGAP1, TMEM200B, RNF8, IMPDH2, IGBP1, BAG6,
SPOUT1, XRN2, TSEN34, FANCF, ARID3A, COL3A1, HILPDA, BOD1, RPL12, MAGEL2, KMT2B, HSD17B1, TSN, ZBED4, RPS7, LAMA5, REXO4, ZCCHC24, CAPN6, SOWAHC, NELFA, PTPRU, MAN1A1, SOX12, PLTP,
SAMD14, CCNY, ARLN, TOMM22, TBC1D24, VPS33B, SELENOH, TMEM183A, NEU1, SLC29A4, LSM6, XPNPEP1, TOMM20, ZNF74, GMPS, KCNMB4, RBM7, IER5L, TMEM51, DIO3, RTKN, MESD, UBE2R2, CDC42, POLR2C,
DNPEP, TPT1, ABCF1, SLC25A13, PRPF38A, ANGPTL6, MARK4, PRPF40A, MAF, HNRNPUL1, RPS18, SERP1, TBCD, SLC39A5, GCN1, MRPL10, SERBP1, NPC2, RPL36A, PLSCR1, SPIDR, SET, SUB1, RPS15A, CBFA2T2,
SUDS3, PNMA8B, EFNB1, PCDHB15, NUP62, MTMR4, MKRN2, ATG12, FAM163B, KBTBD7, RP11-382A20.3, AMBRA1, TPD52, EPSTI1, FBXW2, N4BP1, TCP1, EIF3G, MGAT3, OSBPL5, DHRSX, DDX19A, CNIH1, VPS16, LCMT2
